# TG(18:2(9Z,12Z)/15:0/18:3(9Z,12Z,15Z))

Organism: Homo sapiens
Source: Harmonizome dataset HMDB Metabolites of Enzymes
Set type: metabolite
Association: protein-metabolite associations by manual literature curation
Measurement: association by literature curation

Genes (34):
PNLIPRP1 PNLIPRP2 PLB1 CPT1A CPT1B CETP APOA4 CD36 MOGAT1 APOA5 CPT2 LPL P4HB LIPE APOA1 DGAT1 APOB DGAT2 MTTP LIPG MOGAT3 PNPLA4 CES1 MGLL PNPLA3
LIPC APOC3 LIPA CEL SLC27A1 PNLIP MOGAT2 LIPF APOE

Link: http://www.hmdb.ca/metabolites/HMDB52419
